Organism: Mus musculus
Source: Alliance of Genome Resources curated wild-type expression (part 4 of 4)
Aspect: anatomical structure
Further genes annotated only to more specific terms: 6378

Genes expressed here, continued:
- Polr2g: (TS22, RNA in situ) PMID:14681479
- Nr4a2: (TS22, RNA in situ) PMID:14681479
- Wt1: (TS27, RNA in situ); (TS20, RNA in situ) PMID:8382938; 5 more
- Phactr2: (TS23, RNA in situ) PMID:21267068
- Polr2d: (TS22, RNA in situ) PMID:14681479
- Smchd1: (TS20, RNA in situ)
- Plxnb1: (TS22, RNA in situ) PMID:14681479
- Atp13a5: (TS23, RNA in situ) PMID:21267068; (TS22, RNA in situ) PMID:14681479
- Cacnb4: (TS23, RNA in situ)
- Tcf7l2: (TS22, RNA in situ) PMID:14681479
- Rxrb (retinoid X receptor beta): (TS19, RNA in situ) PMID:29093497
- Syt5: (TS22, RNA in situ) PMID:14681479
- Ptn: (TS23, RNA in situ); (TS20, RNA in situ)
- Ano1: (TS22, RNA in situ) PMID:14681479; (TS20, RNA in situ)
- Ehbp1l1: (TS21, RNA in situ)
- Lpcat4: (TS22, RNA in situ) PMID:14681479
- Fgf7: (TS22, RNA in situ) PMID:14681479
- Sdha: (TS22, RNA in situ) PMID:14681479
- Wls: (TS21, immunohistochemistry) PMID:20549736; (TS21, RNA in situ) PMID:20549736
- Aldh3b2: (TS22, RNA in situ) PMID:14681479
- Csl: (TS22, RNA in situ) PMID:14681479
- Prim1 (DNA primase, p49 subunit): (TS22, RNA in situ) PMID:14681479
- Parva: (TS22, RNA in situ) PMID:14681479
- Susd3: (TS23, RNA in situ)
- T (brachyury, T-box transcription factor T): (TS17, RT-PCR) PMID:19998061
- Fads1: (TS22, RNA in situ) PMID:14681479
- Aldh1l1: (TS22, RNA in situ) PMID:14681479; (TS28, RNA in situ)
- Nkx3-2: (TS22, RNA in situ) PMID:14681479
- Map4k3: (TS22, RNA in situ) PMID:14681479
- Cnn3: (TS23, RNA in situ) PMID:21267068
- Iigp1: (TS22, RNA in situ) PMID:14681479
- Stxbp2: (TS23, RNA in situ) PMID:21267068
- Gmps: (TS22, RNA in situ) PMID:14681479
- Cldn6: (TS20, RNA in situ); (TS20, RNA in situ) PMID:15339983
- Lama5: (TS23, RNA in situ) PMID:21267068
- Cnih3: (TS22, RNA in situ) PMID:14681479
- Gcnt1: (TS23, RNA in situ); (TS22, RNA in situ) PMID:14681479
- Spi1: (TS23, RNA in situ); (TS22, RNA in situ) PMID:14681479
- Btf3: (TS22, RNA in situ) PMID:14681479
- Psmc2: (TS20, RNA in situ)
- Guk1: (TS22, RNA in situ) PMID:14681479
- Pdk1: (TS22, RNA in situ) PMID:14681479
- Foxi2: (TS23, RNA in situ)
- Mat2b: (TS22, RNA in situ) PMID:14681479
- Neurog1: (TS22, RNA in situ) PMID:14681479
- Synj1: (TS22, RNA in situ) PMID:14681479
- Etv1: (TS25, RNA in situ)
- Acvr2b: (TS23, RNA in situ) PMID:21267068
- Pcdha: (TS22, RNA in situ) PMID:14681479
- Plp1: (TS22, RNA in situ) PMID:14681479
- Hnf1b: (TS22, RNA in situ) PMID:14681479; (TS23, RNA in situ) PMID:21267068; 1 more
- Atm: (TS22, RNA in situ) PMID:14681479
- Rrm2b: (TS22, RNA in situ) PMID:14681479
- Adam19: (TS21, RNA in situ); (TS20, RNA in situ)
- Calb2: (TS22, RNA in situ) PMID:14681479
- Pcdhg: (TS22, RNA in situ) PMID:14681479
- Cnih1: (TS22, RNA in situ) PMID:14681479
- Mfap3: (TS20, RNA in situ)
- Eno2: (TS22, RNA in situ) PMID:14681479
- Foxf2: (TS22, RNA in situ) PMID:14681479
- Pcnt (pericentrin (kendrin)): (TS20, RNA in situ)
- Ephx2: (TS22, RNA in situ) PMID:14681479
- Tmem45a (transmembrane protein 45a): (TS21, RNA in situ)
- Heyl: (TS23, RNA in situ)
- Pax8: (TS23, RNA in situ); (TS23, RNA in situ) PMID:21267068; 1 more
- Serpina10 (serine (or cysteine) peptidase inhibitor, clade A (alpha-1 antiproteinase, antitrypsin), member 10): (TS23, RNA in situ)
- Tshz3: (TS23, RNA in situ); (TS21, RNA in situ)
- Pigx: (TS22, RNA in situ) PMID:14681479
- Cdh15: (TS22, RNA in situ) PMID:14681479
- Lhx9: (TS22, RNA in situ) PMID:14681479
- Pttg1ip: (TS22, RNA in situ) PMID:14681479
- Pla2g5: (TS22, RNA in situ) PMID:14681479
- Mansc1: (TS22, RNA in situ) PMID:14681479
- Gldc: (TS22, RNA in situ) PMID:14681479
- Krt20: (TS25, RNA in situ)
- Sdhb: (TS22, RNA in situ) PMID:14681479
- Wnt2b: (TS28, RNA in situ); (TS19, RNA in situ) PMID:18364260; 1 more
- Wnt5b: (TS19, RNA in situ) PMID:18364260; (TS25, RNA in situ); 2 more
- Rida: (TS23, RNA in situ) PMID:21267068
- Lancl1: (TS22, RNA in situ) PMID:14681479
- Pde4a: (TS22, RNA in situ) PMID:14681479
- Fscn1 (fascin actin-bundling protein 1): (TS22, RNA in situ) PMID:15465486; (TS20, RNA in situ) PMID:15465486
- Pde5a: (TS22, RNA in situ) PMID:14681479
- Grin1: (TS22, RNA in situ) PMID:14681479
- Syt3 (synaptotagmin III): (TS22, RNA in situ) PMID:14681479
- Cds1: (TS22, RNA in situ) PMID:14681479
- Npr1: (TS22, RNA in situ) PMID:14681479
- Bmp4: (TS22, RNA in situ) PMID:14681479
- Hmox1: (TS22, RNA in situ) PMID:14681479
- Fzd7: (TS25, RNA in situ); (TS22, RNA in situ) PMID:14681479
- G6pc3: (TS22, RNA in situ) PMID:14681479
- Nebl: (TS21, RNA in situ)
- Dct: (TS22, RNA in situ) PMID:14681479
- Dcn: (TS20, RNA in situ); (TS17, RT-PCR) PMID:19998061; 1 more
- Gsto2: (TS22, RNA in situ) PMID:14681479
- Lars1: (TS22, RNA in situ) PMID:14681479
- Gpx4: (TS22, RNA in situ) PMID:14681479
- Slc38a10: (TS22, RNA in situ) PMID:14681479
- Mfap2: (TS20, RNA in situ)
- Gja1: (TS23, RNA in situ); (TS22, RNA in situ) PMID:14681479
- Gk: (TS28, RNA in situ); (TS23, RNA in situ)
- Mapk6: (TS22, RNA in situ) PMID:14681479
- Gls2: (TS22, RNA in situ) PMID:14681479
- Alg3: (TS22, RNA in situ) PMID:14681479
- Clmn (calmin): (TS23, RNA in situ)
- Rarb: (TS19, RNA in situ) PMID:29093497; (TS22, RNA in situ) PMID:1966045
- Hoxa2: (TS22, RNA in situ) PMID:14681479
- Sntg2: (TS23, RNA in situ); (TS27, RNA in situ)
- Grik1: (TS22, RNA in situ) PMID:14681479
- Clock: (TS22, RNA in situ) PMID:14681479
- Pygl: (TS22, RNA in situ) PMID:14681479
- Sh3bgrl: (TS20, RNA in situ)
- Xpo1: (TS22, RNA in situ) PMID:14681479
- Scaf4: (TS22, RNA in situ) PMID:14681479
- Zbtb20: (TS22, RNA in situ) PMID:14681479
- Atp11a: (TS23, RNA in situ) PMID:21267068
- Pank4: (TS22, RNA in situ) PMID:14681479
- Cdk2: (TS22, RNA in situ) PMID:14681479
- Spint2: (TS20, RNA in situ) PMID:15339983; (TS20, RNA in situ); 1 more
- Mogat2: (TS23, RNA in situ)
- Dlx2: (TS22, RNA in situ) PMID:14681479
- Drd2: (TS22, RNA in situ) PMID:14681479
- Spag5: (TS22, RNA in situ) PMID:14681479
- Acsl4: (TS22, RNA in situ) PMID:14681479
- Pde4d (phosphodiesterase 4D, cAMP specific): (TS22, RNA in situ) PMID:14681479
- Slc22a17: (TS22, RNA in situ) PMID:14681479
- Cgref1: (TS23, RNA in situ); (TS28, RNA in situ)
- Mfng: (TS22, RNA in situ) PMID:14681479
- Trappc10: (TS22, RNA in situ) PMID:14681479
- Aldh7a1 (aldehyde dehydrogenase family 7, member A1): (TS22, RNA in situ) PMID:14681479
- Adsl (adenylosuccinate lyase): (TS22, RNA in situ) PMID:14681479
- Fktn: (TS20, RNA in situ)
- Pcsk9: (TS20, RNA in situ); (TS23, RNA in situ)
- Ddah2: (TS22, RNA in situ) PMID:14681479
- Papss2: (TS22, RNA in situ) PMID:14681479; (TS23, RNA in situ); 1 more
- Trp63: (TS24, immunohistochemistry) PMID:15371309; (TS25, immunohistochemistry) PMID:15371309
- Akr1b7: (TS22, RNA in situ) PMID:14681479
- Mtmr6: (TS22, RNA in situ) PMID:14681479
- Loxl1: (TS20, RNA in situ)
- Dnajc15: (TS21, RNA in situ)
- Ndufa12: (TS22, RNA in situ) PMID:14681479
- Neurod6: (TS22, RNA in situ) PMID:14681479
- Grid2: (TS21, RNA in situ)
- Atp5mc3: (TS22, RNA in situ) PMID:14681479
- Pfkl: (TS22, RNA in situ) PMID:14681479
- Sod1: (TS22, RNA in situ) PMID:14681479
- Gpr101 (G protein-coupled receptor 101): (TS22, RNA in situ) PMID:14681479
- Cdh3: (TS22, RNA in situ) PMID:14681479
- Acot3: (TS22, RNA in situ) PMID:14681479
- Zfp36l1: (TS23, RNA in situ) PMID:21267068
- Cpt1a (carnitine palmitoyltransferase 1a, liver): (TS22, RNA in situ) PMID:14681479
- Rarres2: (TS23, RNA in situ)
- Rasip1: (TS23, RNA in situ) PMID:21267068
- Kcnj8: (TS21, RNA in situ)
- Prodh2: (TS22, RNA in situ) PMID:14681479; (TS23, RNA in situ)
- Dad1: (TS22, RNA in situ) PMID:14681479
- Dpm1: (TS22, RNA in situ) PMID:14681479
- Ext2: (TS22, RNA in situ) PMID:14681479
- Col6a3: (TS20, RNA in situ)
- Aqp11: (TS23, RNA in situ)
- Slc5a2: (TS22, RNA in situ) PMID:14681479
- Ptprt: (TS22, RNA in situ) PMID:14681479
- Sparc: (TS20, RNA in situ)
- Gabpa: (TS22, RNA in situ) PMID:14681479
- H2bc4: (TS22, RNA in situ) PMID:14681479
- AI593442: (TS22, RNA in situ) PMID:14681479
- Cyp1b1: (TS22, RNA in situ) PMID:14681479
- Trit1: (TS22, RNA in situ) PMID:14681479
- Srgap3: (TS22, RNA in situ) PMID:14681479
- Gtf2e1: (TS22, RNA in situ) PMID:14681479
- Ap2m1: (TS22, RNA in situ) PMID:14681479
- Reck (reversion-inducing-cysteine-rich protein with kazal motifs): (TS21, RNA in situ)
- Cntf: (TS22, RNA in situ) PMID:14681479
- Atp2b1: (TS22, RNA in situ) PMID:14681479
- Gpx1: (TS22, RNA in situ) PMID:14681479
- Cyp51: (TS20, RNA in situ); (TS22, RNA in situ) PMID:14681479
- Slc15a2: (TS22, RNA in situ) PMID:14681479
- Fgfr3: (TS22, RNA in situ) PMID:14681479
- Pip5k1a: (TS22, RNA in situ) PMID:14681479
- Ptprz1: (TS20, RNA in situ)
- Atp5pf: (TS22, RNA in situ) PMID:14681479
- Spp2: (TS28, RNA in situ); (TS23, RNA in situ)
- Rev3l: (TS21, RNA in situ); (TS22, RNA in situ) PMID:14681479
- Pck2: (TS22, RNA in situ) PMID:14681479
- Tcf7: (TS22, RNA in situ) PMID:14681479; (TS23, RNA in situ)
- Hdlbp: (TS21, RNA in situ)
- Coq7: (TS22, RNA in situ) PMID:14681479
- Coasy: (TS22, RNA in situ) PMID:14681479
- Pja1: (TS20, RNA in situ)
- Srd5a1: (TS22, RNA in situ) PMID:14681479
- Snai3: (TS25, RNA in situ)
- Stam2: (TS24, knock-in reporter) PMID:22143071
- Atp6v0e (ATPase, H+ transporting, lysosomal V0 subunit E): (TS22, RNA in situ) PMID:14681479
- Impa2: (TS22, RNA in situ) PMID:14681479
- Slc39a1: (TS22, RNA in situ) PMID:14681479
- Dkk4: (TS22, RNA in situ) PMID:14681479
- Plet1: (TS20, RNA in situ)
- Atp2b3: (TS22, RNA in situ) PMID:14681479
- Dlx5: (TS22, RNA in situ) PMID:14681479
- Hbb-y: (TS21, RNA in situ)
- Upk1b: (TS23, RNA in situ); (TS25, RNA in situ); 1 more
- Ssr1: (TS20, RNA in situ)
- Anxa8: (TS27, RNA in situ); (TS23, RNA in situ)
- Lhx6: (TS22, RNA in situ) PMID:14681479
- Sfn: (TS22, RNA in situ) PMID:14681479
- Foxp2: (TS21, RNA in situ)
- Rps9: (TS21, RNA in situ); (TS20, RNA in situ)
- Helz2 (helicase with zinc finger 2, transcriptional coactivator): (TS22, RNA in situ) PMID:14681479
- Adcy9: (TS22, RNA in situ) PMID:14681479
- Ndufs3: (TS22, RNA in situ) PMID:14681479
- Ren1: (TS17, RT-PCR) PMID:19998061
- Akr1b1 (aldo-keto reductase family 1 member B): (TS22, RNA in situ) PMID:14681479
- Dact1: (TS21, RNA in situ)
- Tgfb2: (TS20, RNA in situ)
- S100b: (TS22, RNA in situ) PMID:14681479
- Tenm1: (TS22, RNA in situ) PMID:14681479
- Mdk: (TS22, RNA in situ) PMID:14681479
- Aldoa: (TS22, RNA in situ) PMID:14681479
- Acss2: (TS22, RNA in situ) PMID:14681479
- Slc8a1: (TS22, RNA in situ) PMID:14681479
- Lpgat1: (TS22, RNA in situ) PMID:14681479
- Ndufa1: (TS22, RNA in situ) PMID:14681479
- Ndufb6: (TS22, RNA in situ) PMID:14681479
- Inpp4b: (TS22, RNA in situ) PMID:14681479
- Abcb10 (ATP-binding cassette, sub-family B member 10): (TS21, RNA in situ) PMID:10835348
- Mis18a: (TS22, RNA in situ) PMID:14681479
- Ogt: (TS22, RNA in situ) PMID:14681479
- Fars2: (TS22, RNA in situ) PMID:14681479
- Tmt1b: (TS28, RNA in situ); (TS23, RNA in situ)
- Pak1: (TS22, RNA in situ) PMID:14681479
- Cox4i1: (TS22, RNA in situ) PMID:14681479
- Atp6v1h: (TS22, RNA in situ) PMID:14681479
- Aadat: (TS22, RNA in situ) PMID:14681479
- St6gal1: (TS22, RNA in situ) PMID:14681479
- Slc27a6: (TS22, RNA in situ) PMID:14681479
- Shh: (TS20, RNA in situ); (TS19, RNA in situ); 6 more
- Slc47a1: (TS22, RNA in situ) PMID:14681479
- Cldn8 (claudin 8): (TS22, RNA in situ) PMID:14681479
- Hes6: (TS23, RNA in situ) PMID:10906477; (TS20, RNA in situ) PMID:10906477; 3 more
- Atp5f1d: (TS22, RNA in situ) PMID:14681479
- Snai2: (TS17, RT-PCR) PMID:19998061; (TS23, RNA in situ); 1 more
- Cyp2d9: (TS22, RNA in situ) PMID:14681479
- Usp9x: (TS21, RNA in situ)
- Atxn7: (TS23, RNA in situ) PMID:21267068
- Ifit2: (TS22, RNA in situ) PMID:14681479
- Csnk2a2: (TS22, RNA in situ) PMID:14681479
- Dip2a: (TS22, RNA in situ) PMID:14681479
- Gins1: (TS22, RNA in situ) PMID:14681479
- Gbp2: (TS22, RNA in situ) PMID:14681479
- Nme1: (TS22, RNA in situ) PMID:14681479
- Cox7b: (TS22, RNA in situ) PMID:14681479
- Ooep: (TS22, RNA in situ) PMID:14681479
- Ace: (TS23, RNA in situ)
- Efna5 (ephrin A5): (TS22, RNA in situ) PMID:14681479
- Hoxb13 (homeobox B13): (TS27, RNA in situ); (TS21, RNA in situ); 1 more
- Ddx5: (TS22, RNA in situ) PMID:14681479
- Pde2a: (TS22, RNA in situ) PMID:14681479
- Atp8a1: (TS22, RNA in situ) PMID:14681479
- Trpm2: (TS22, RNA in situ) PMID:14681479
- Aldh1a2: (TS21, RNA in situ); (TS22, RNA in situ) PMID:14681479; 1 more
- Elovl5: (TS22, RNA in situ) PMID:14681479
- Ndufa13: (TS22, RNA in situ) PMID:14681479
- Kif5c: (TS21, RNA in situ)
- Fzd10: (TS22, RNA in situ) PMID:14681479
- Gsta2: (TS22, RNA in situ) PMID:14681479
- Tfap2a: (TS20, RNA in situ) PMID:7750631
- Vcan: (TS17, RT-PCR) PMID:19998061; (TS20, RNA in situ)
- Idh3a: (TS22, RNA in situ) PMID:14681479
- 4833412E19Rik: (TS23, RNA in situ)
- Prickle2: (TS21, RNA in situ); (TS23, RNA in situ)
- Tfap2c (transcription factor AP-2, gamma): (TS20, RNA in situ) PMID:8808408; (TS19, RNA in situ) PMID:8808408
- Atp6v0a1: (TS22, RNA in situ) PMID:14681479
- Runx1t1: (TS22, RNA in situ) PMID:14681479
- Trim47: (TS21, RNA in situ)
- Cnn1: (TS22, RNA in situ) PMID:8550594
- Abcb8: (TS22, RNA in situ) PMID:14681479
- Tesc: (TS23, RNA in situ)
- Dcdc2a: (TS23, RNA in situ) PMID:21267068
- Hsd3b6: (TS22, RNA in situ) PMID:14681479
- Tmem50b: (TS22, RNA in situ) PMID:14681479
- Slc9a9: (TS22, RNA in situ) PMID:14681479
- Nek6: (TS22, RNA in situ) PMID:14681479
- Ltbp1: (TS21, RNA in situ); (TS23, RNA in situ); 1 more
- Nr5a1 (nuclear receptor subfamily 5, group A, member 1): (TS22, RNA in situ) PMID:14681479
- Fbp2: (TS23, RNA in situ)
- Osr1 (odd-skipped related transcription factor 1): (TS24, knock-in reporter) PMID:28724605; (TS22, knock-in reporter) PMID:28724605; 1 more
- Hsd11b1: (TS22, RNA in situ) PMID:14681479
- App: (TS22, RNA in situ) PMID:14681479
- Map3k7cl: (TS22, RNA in situ) PMID:14681479
- Slc9a2 (solute carrier family 9 (sodium/hydrogen exchanger), member 2): (TS21, RNA in situ)
- Map2k6: (TS22, RNA in situ) PMID:14681479
- Tec: (TS17, RNA in situ) PMID:9419413
- Ugt1a1: (TS22, RNA in situ) PMID:14681479
- Ywhaq (tyrosine 3-monooxygenase/tryptophan 5-monooxygenase activation protein theta): (TS23, RNA in situ); (TS17, RT-PCR) PMID:19998061; 1 more
- Igsf5: (TS22, RNA in situ) PMID:14681479
- Tmem54: (TS22, RNA in situ) PMID:14681479
- Lig1: (TS22, RNA in situ) PMID:14681479
- Esr1: (TS22, RNA in situ) PMID:14681479
- Csnk2b: (TS23, RNA in situ) PMID:8184654; (TS23, immunohistochemistry) PMID:8184654
- Lix1l: (TS21, RNA in situ); (TS23, RNA in situ)
- Fbp1: (TS21, RNA in situ); (TS28, RNA in situ); 1 more
- Cmpk1: (TS22, RNA in situ) PMID:14681479
- Phgdh: (TS22, RNA in situ) PMID:14681479
- Papss1: (TS22, RNA in situ) PMID:14681479
- Rtn4: (TS23, RNA in situ)
- Tst: (TS22, RNA in situ) PMID:14681479
- Suv39h2: (TS22, RNA in situ) PMID:14681479
- Il11ra1: (TS23, RNA in situ) PMID:21267068
- Qprt: (TS22, RNA in situ) PMID:14681479
- Hbb-bh1: (TS21, RNA in situ)
- Akr1b8: (TS22, RNA in situ) PMID:14681479
- Smarca5: (TS21, RNA in situ); (TS22, RNA in situ) PMID:14681479
- Nipbl: (TS22, RNA in situ) PMID:14681479
- Vamp2: (TS22, RNA in situ) PMID:14681479
- Negr1: (TS22, RNA in situ) PMID:14681479
- Phlda2: (TS21, RNA in situ)
- Slc30a1: (TS22, RNA in situ) PMID:14681479
- Adhfe1 (alcohol dehydrogenase, iron containing, 1): (TS22, RNA in situ) PMID:14681479
- Espl1: (TS22, RNA in situ) PMID:14681479
- Slfn3: (TS22, RNA in situ) PMID:14681479
- Lss: (TS22, RNA in situ) PMID:14681479
- Pisrt1: (TS19, RNA in situ) PMID:16137905
- Gsn: (TS22, RNA in situ) PMID:14681479
- AI606473: (TS22, RNA in situ) PMID:14681479
- Meiob: (TS21, RNA in situ)
- Myf5: (TS22, RNA in situ) PMID:14681479
- Slc45a3: (TS22, RNA in situ) PMID:14681479
- Top2a: (TS22, RNA in situ) PMID:14681479
- Amd1: (TS22, RNA in situ) PMID:14681479
- Atp5f1b: (TS22, RNA in situ) PMID:14681479
- Ttc36: (TS23, RNA in situ)
- Cdca7: (TS22, RNA in situ) PMID:14681479
- Mboat2: (TS22, RNA in situ) PMID:14681479
- Dnmt3a: (TS22, RNA in situ); (TS24, RNA in situ); 5 more
- Etv6: (TS22, RNA in situ) PMID:14681479
- Mboat1 (membrane bound O-acyltransferase domain containing 1): (TS22, RNA in situ) PMID:14681479
- Atp5pd: (TS22, RNA in situ) PMID:14681479
- Dlg1: (TS19, immunohistochemistry) PMID:17435047
- Prkaca (protein kinase, cAMP dependent, catalytic, alpha): (TS22, RNA in situ) PMID:14681479
- Bnip3l: (TS22, RNA in situ) PMID:14681479
- Mettl6: (TS22, RNA in situ) PMID:14681479
- Kifc5b: (TS22, RNA in situ) PMID:14681479
- Top2b: (TS21, RNA in situ)
- Elf3: (TS25, RNA in situ); (TS23, RNA in situ)
- Nusap1: (TS20, RNA in situ)
- Ryk: (TS22, RNA in situ) PMID:14681479
- Naa50: (TS22, RNA in situ) PMID:14681479
- Cbr3: (TS22, RNA in situ) PMID:14681479
- Ctla2a: (TS23, RNA in situ) PMID:21267068
- Smpd2: (TS22, RNA in situ) PMID:14681479
- Calm2 (calmodulin 2): (TS22, RNA in situ) PMID:14681479
- Reep6 (receptor accessory protein 6): (TS23, RNA in situ) PMID:21267068
- Vars2: (TS22, RNA in situ) PMID:14681479
- Tmprss2: (TS25, RNA in situ)
- Pcca: (TS22, RNA in situ) PMID:14681479
- Aco1: (TS22, RNA in situ) PMID:14681479
- Cpd: (TS22, RNA in situ) PMID:14681479
- Nudt5: (TS22, RNA in situ) PMID:14681479
- Meis2: (TS22, RNA in situ) PMID:14681479
- Trim25: (TS22, RNA in situ) PMID:14681479
- Efr3a (EFR3 homolog A): (TS21, RNA in situ)
- Col5a2: (TS20, RNA in situ)
- Apba2: (TS22, RNA in situ) PMID:14681479
- Ttc3: (TS22, RNA in situ) PMID:14681479
- Cdk14: (TS22, RNA in situ) PMID:14681479
- Nt5m: (TS22, RNA in situ) PMID:14681479
- Eno3: (TS22, RNA in situ) PMID:14681479
- Id2: (TS23, RNA in situ)
- Cept1: (TS22, RNA in situ) PMID:14681479
- Snai1: (TS17, RT-PCR) PMID:19998061; (TS22, RNA in situ) PMID:14681479; 1 more
- Tmem238l: (TS23, RNA in situ); (TS27, RNA in situ)
- Kit (Kit proto-oncogene receptor tyrosine kinase): (TS22, RNA in situ) PMID:14681479; (TS20, RNA in situ); 1 more
- Hlf: (TS22, RNA in situ) PMID:14681479
- Usf1: (TS23, RNA in situ)
- Nr0b1: (TS22, RNA in situ) PMID:14681479
- B4galt6: (TS22, RNA in situ) PMID:14681479
- Pspc1: (TS20, RNA in situ)
- Notch3: (TS22, RNA in situ) PMID:14681479
- Nr2f6: (TS22, RNA in situ) PMID:14681479
- Tagln: (TS21, RNA in situ)
- Mir9-2hg: (TS23, RNA in situ)
- Elf4: (TS22, RNA in situ) PMID:14681479
- Mfap4: (TS20, RNA in situ); (TS21, RNA in situ)
- Bdnf: (TS22, RNA in situ) PMID:14681479
- Pdk3: (TS22, RNA in situ) PMID:14681479
- Vnn1: (TS22, RNA in situ) PMID:14681479
- Ndn: (TS22, RNA in situ) PMID:14681479
- Dld: (TS22, RNA in situ) PMID:14681479
- Aprt: (TS22, RNA in situ) PMID:14681479
- Nfkb1: (TS22, RNA in situ) PMID:14681479
- Adar: (TS22, RNA in situ) PMID:14681479
- Uck1: (TS22, RNA in situ) PMID:14681479
- Llgl1: (TS22, RNA in situ) PMID:14681479
- Runx1: (TS22, RNA in situ) PMID:14681479
- Timp2: (TS20, RNA in situ)
- Pde1b: (TS22, RNA in situ) PMID:14681479
- Wapl: (TS22, RNA in situ) PMID:14681479
- Btg3: (TS22, RNA in situ) PMID:14681479
- Hoxc8: (TS22, RNA in situ) PMID:14681479
- Tcf7l1: (TS22, RNA in situ) PMID:14681479
- Glce: (TS22, RNA in situ) PMID:14681479
- Abracl (ABRA C-terminal like): (TS22, RNA in situ) PMID:14681479
- Mmrn1: (TS28, RNA in situ); (TS23, RNA in situ); 1 more
- Dao: (TS22, RNA in situ) PMID:14681479
- Gap43: (TS21, RNA in situ)
- Crls1: (TS22, RNA in situ) PMID:14681479
- Arid1b: (TS22, RNA in situ) PMID:14681479
- Il11ra2: (TS23, RNA in situ) PMID:21267068
- Ndufa9: (TS22, RNA in situ) PMID:14681479
- Dlst: (TS22, RNA in situ) PMID:14681479
- Suox: (TS22, RNA in situ) PMID:14681479
- B4galt3: (TS22, RNA in situ) PMID:14681479
- Matn1: (TS20, RNA in situ)
- Rhpn1: (TS23, RNA in situ)
- Cox5b-ps: (TS22, RNA in situ) PMID:14681479
- Tecr: (TS22, RNA in situ) PMID:14681479
- Kif15: (TS22, RNA in situ) PMID:14681479
- E2f4: (TS22, RNA in situ) PMID:14681479
- Pgm2l1 (phosphoglucomutase 2-like 1): (TS22, RNA in situ) PMID:14681479
- Plxna3: (TS22, RNA in situ) PMID:14681479
- Mlxipl: (TS22, RNA in situ) PMID:14681479
- Wnt1: (TS25, RNA in situ)
- Podxl2: (TS21, RNA in situ)
- Myo15b: (TS23, RNA in situ)
- Ndufb8: (TS22, RNA in situ) PMID:14681479
- Wfdc2: (TS23, RNA in situ); (TS20, RNA in situ)
- Slc22a13: (TS22, RNA in situ) PMID:14681479
- Ntf3: (TS22, RNA in situ) PMID:14681479
- Gtf2h2: (TS22, RNA in situ) PMID:14681479
- Atp5f1a: (TS22, RNA in situ) PMID:14681479
- Ndrg2: (TS22, RNA in situ) PMID:14681479; (TS23, RNA in situ)
- Elk1: (TS22, RNA in situ) PMID:14681479
- Sertad4b: (TS22, RNA in situ) PMID:14681479
- Treh: (TS22, RNA in situ) PMID:14681479
- Ephb3: (TS23, RNA in situ); (TS25, RNA in situ)
- Polr2b: (TS22, RNA in situ) PMID:14681479
- Bdh1: (TS22, RNA in situ) PMID:14681479
- Ptgis: (TS22, RNA in situ) PMID:14681479
- Fgf10: (TS25, RNA in situ); (TS22, RNA in situ) PMID:14681479
- Tsc22d1: (TS22, RNA in situ) PMID:14681479
- Atp5mc1: (TS21, RNA in situ); (TS22, RNA in situ) PMID:14681479
- Kmt2b: (TS22, RNA in situ) PMID:14681479
- Sepsecs: (TS22, RNA in situ) PMID:14681479
- Pmpca: (TS20, RNA in situ)
- Sox4: (TS22, RNA in situ) PMID:14681479
- Impa1: (TS22, RNA in situ) PMID:14681479
- Rps6ka2: (TS22, RNA in situ) PMID:14681479
- Nsd2: (TS22, RNA in situ) PMID:14681479
- Ccdc86: (TS23, RNA in situ)
- Gart: (TS22, RNA in situ) PMID:14681479
- Vdr: (TS22, RNA in situ) PMID:14681479; (TS25, RNA in situ); 2 more
- Igsf8: (TS20, RNA in situ) PMID:12595239
- Chst11: (TS22, RNA in situ) PMID:14681479
- S100a4: (TS20, RNA in situ) PMID:7615639
- Sik1: (TS22, RNA in situ) PMID:14681479
- Id1: (TS21, RNA in situ)
- B3gat2: (TS22, RNA in situ) PMID:14681479
- Nfat5: (TS21, RNA in situ)
- Jun: (TS22, RNA in situ) PMID:14681479
- Sod2: (TS22, RNA in situ) PMID:14681479
- Fam114a2: (TS22, RNA in situ) PMID:14681479
- Foxj2: (TS22, RNA in situ) PMID:14681479
- Tle1: (TS22, RNA in situ) PMID:14681479
- Col18a1: (TS22, RNA in situ) PMID:14681479; (TS20, RNA in situ)
- Prdm6: (TS23, RNA in situ) PMID:16537907
- Wnt5a: (TS22, RNA in situ) PMID:14681479; (TS25, RNA in situ); 1 more
- Rhoa: (TS20, RNA in situ)
- Pafah1b1: (TS22, RNA in situ) PMID:14681479
- Lhx4: (TS23, RNA in situ); (TS22, RNA in situ) PMID:14681479
- Foxo3: (TS22, RNA in situ) PMID:14681479
- Arhgap5: (TS22, RNA in situ) PMID:14681479
- Acta2: (TS25, RNA in situ)
- Tbx3 (T-box 3): (TS21, RNA in situ) PMID:22223620
- Map2k2: (TS22, RNA in situ) PMID:14681479
- Ptges2: (TS22, RNA in situ) PMID:14681479
- Abcc9: (TS22, RNA in situ) PMID:14681479
- Mthfs: (TS22, RNA in situ) PMID:14681479
- Pfkm: (TS22, RNA in situ) PMID:14681479
- Bub1b: (TS22, RNA in situ) PMID:14681479
- Tcf12: (TS22, RNA in situ) PMID:14681479
- Vars1: (TS22, RNA in situ) PMID:14681479
- Uqcr11: (TS22, RNA in situ) PMID:14681479
- Pigq: (TS22, RNA in situ) PMID:14681479
- Chrm4: (TS22, RNA in situ) PMID:14681479
- Mgat4b: (TS22, RNA in situ) PMID:14681479
- Gyg1 (glycogenin 1): (TS22, RNA in situ) PMID:14681479
- Sgo1: (TS22, RNA in situ) PMID:14681479
- Gpc3 (glypican 3): (TS20, RNA in situ)
- Col5a1: (TS21, RNA in situ)
- Msn: (TS23, RNA in situ) PMID:21267068
- Trip13: (TS22, RNA in situ) PMID:14681479
- Galnt3: (TS22, RNA in situ) PMID:14681479
- Pvalb: (TS22, RNA in situ) PMID:14681479
- Dusp10: (TS22, RNA in situ) PMID:14681479
- Ap2b1 (adaptor-related protein complex 2, beta 1 subunit): (TS22, RNA in situ) PMID:14681479
- Slc9a8: (TS22, RNA in situ) PMID:14681479
- Lynx1: (TS22, RNA in situ) PMID:14681479
- Nrcam: (TS22, RNA in situ) PMID:14681479
- Cndp1: (TS22, RNA in situ) PMID:14681479
- Dll1: (TS22, RNA in situ) PMID:14681479; (TS23, RNA in situ)
- Qars1: (TS22, RNA in situ) PMID:14681479
- Acadsb: (TS22, RNA in situ) PMID:14681479
- Klf7: (TS23, RNA in situ)
- Rem1 (rad and gem related GTP binding protein 1): (TS23, RNA in situ) PMID:21267068; (TS23, RNA in situ)
- Elavl1: (TS21, RNA in situ); (TS23, RNA in situ)
- Plpp1: (TS22, RNA in situ) PMID:14681479
- Gpd2: (TS22, RNA in situ) PMID:14681479
- Elf2: (TS22, RNA in situ) PMID:14681479
- Mgp: (TS20, RNA in situ); (TS22, RNA in situ) PMID:14681479
- Pi4ka (phosphatidylinositol 4-kinase alpha): (TS22, RNA in situ) PMID:14681479
- Cerk (ceramide kinase): (TS22, RNA in situ) PMID:14681479
- Psme3: (TS21, RNA in situ)
- Wdr77: (TS25, RNA in situ)
- Galnt17: (TS22, RNA in situ) PMID:14681479
- Sptlc2: (TS22, RNA in situ) PMID:14681479
- Col4a5: (TS20, RNA in situ)
- Wnt8a: (TS22, RNA in situ) PMID:14681479
- Mtap: (TS20, RNA in situ); (TS22, RNA in situ) PMID:14681479
- Slc20a1: (TS22, RNA in situ) PMID:14681479
- Hpgd: (TS28, RNA in situ); (TS21, RNA in situ)
- Gli3: (TS22, RNA in situ) PMID:14681479
- Slc17a4: (TS22, RNA in situ) PMID:14681479
- Cert1 (ceramide transporter 1): (TS22, RNA in situ) PMID:14681479
- Hoxa9 (homeobox A9): (TS22, RNA in situ) PMID:14681479
- Ube2k: (TS22, RNA in situ) PMID:14681479
- Robo2: (TS21, RNA in situ)
- Mxi1: (TS23, RNA in situ)
- Etfb: (TS22, RNA in situ) PMID:14681479
- Fgf2: (TS22, RNA in situ) PMID:14681479
- Prdx2: (TS22, RNA in situ) PMID:14681479
- Ndufb7: (TS22, RNA in situ) PMID:14681479
- Pla2g15 (phospholipase A2, group XV): (TS22, RNA in situ) PMID:14681479
- Ets1: (TS22, RNA in situ) PMID:14681479; (TS25, RNA in situ)
- Atp6v1f: (TS22, RNA in situ) PMID:14681479
- Cdo1: (TS22, RNA in situ) PMID:14681479
- Prim2: (TS22, RNA in situ) PMID:14681479
- Cnot6: (TS22, RNA in situ) PMID:14681479
- Chrm3: (TS22, RNA in situ) PMID:14681479
- Tpm2: (TS28, RNA in situ); (TS23, RNA in situ)
- Agps: (TS22, RNA in situ) PMID:14681479
- Qtrt1: (TS22, RNA in situ) PMID:14681479
- Pnck: (TS22, RNA in situ) PMID:14681479
- Cant1: (TS22, RNA in situ) PMID:14681479
- Sgcb: (TS20, RNA in situ)
- Dnajb9: (TS22, RNA in situ) PMID:14681479
- Hsd17b12: (TS22, RNA in situ) PMID:14681479
- Pdhx: (TS22, RNA in situ) PMID:14681479
- Gdi2: (TS22, RNA in situ) PMID:14681479
- Prdx6: (TS22, RNA in situ) PMID:14681479
- Slc18a1: (TS28, RNA in situ); (TS23, RNA in situ)
- Krt7: (TS25, RNA in situ)
- L1cam (L1 cell adhesion molecule): (TS22, RNA in situ) PMID:14681479
- Ca8: (TS22, RNA in situ) PMID:14681479
- Pou3f1: (TS22, RNA in situ) PMID:14681479
- Atp5me: (TS22, RNA in situ) PMID:14681479
- Cyp2d10: (TS22, RNA in situ) PMID:14681479
- Rnf186: (TS23, RNA in situ)
- E2f6: (TS22, RNA in situ) PMID:14681479
- Lalba: (TS22, RNA in situ) PMID:14681479
- Ntrk3: (TS22, RNA in situ) PMID:14681479; (TS21, RNA in situ)
- Elk3: (TS22, RNA in situ) PMID:14681479
- Abat: (TS22, RNA in situ) PMID:14681479
- Tgfb1i1: (TS23, RNA in situ); (TS21, RNA in situ)
- Chat (choline O-acetyltransferase): (TS22, RNA in situ) PMID:14681479
- Stmn4: (TS22, RNA in situ) PMID:14681479
- Itpk1 (inositol 1,3,4-triphosphate 5/6 kinase): (TS22, RNA in situ) PMID:14681479
- Pitx2: (TS22, RNA in situ) PMID:14681479; (TS23, RNA in situ)
- Ass1: (TS22, RNA in situ) PMID:14681479
- Serpini1: (TS21, RNA in situ)
- Krt5: (TS23, RNA in situ) PMID:21267068
- Fgf11: (TS22, RNA in situ) PMID:14681479
- Thy1: (TS23, RNA in situ) PMID:21267068
- Ndufb3: (TS22, RNA in situ) PMID:14681479
- S100a10: (TS22, RNA in situ) PMID:14681479
- Pla2g12a: (TS22, RNA in situ) PMID:14681479
- Wnt9a: (TS22, RNA in situ) PMID:14681479; (TS28, RNA in situ)
- Phb2: (TS22, RNA in situ) PMID:14681479
- Clic6: (TS17, RT-PCR) PMID:19998061; (TS23, RNA in situ)
- En1: (TS22, RNA in situ) PMID:14681479
- Arl1: (TS20, RNA in situ)

Structure: urinary system
Identifier: EMAPA:17366
Parent terms: is a organ system; part of genitourinary system
Child terms with annotated genes: ureteric bud (1134); urorectal septum (13); urinary system mesentery (138); metanephros (7588); metanephric mesenchyme (1186); urogenital sinus (3876); ureter (1648); bladder (3570); urachus (3); urethra of male (2304); cloaca (55); nephric duct, metanephric portion (118); renal artery (38); renal vein (12); renal vasculature (1135); urethral plate (53); urethra of female (1286); urethra (3515); renal arterial system (54); renal venous system (30); pelvic ganglion (331); nerve of urethra (14); developing vasculature of urinary system (1140); urinary system mesenchyme (1330); nerve of urinary system (34); urinary system epithelium (682); common nephric duct (13); tailgut (2); bladder-urethra transition zone (10); lower urinary tract (4901)
